# Ulnar deviation of the wrist

Organism: Homo sapiens
Source: Human Phenotype Ontology gene annotations

Genes with this phenotype in their diseases (20):
- ALG12 (ALG12 alpha-1,6-mannosyltransferase): ALG12-CDG (ORPHA:79324, occasional)
- ASAH1 (N-acylsphingosine amidohydrolase 1): Farber lipogranulomatosis (OMIM:228000, 1/1)
- ASXL1 (ASXL transcriptional regulator 1): Bohring-Opitz syndrome (ORPHA:97297, frequent); Bohring-Opitz syndrome (OMIM:605039)
- COMP (cartilage oligomeric matrix protein): pseudoachondroplasia (OMIM:177170)
- DLK1 (delta like non-canonical Notch ligand 1): Kagami-Ogata syndrome due to paternal uniparental disomy of chromosome 14 (ORPHA:96334, occasional)
- FLNB (filamin B): Atelosteogenesis type III (ORPHA:56305, occasional)
- GALNS (galactosamine (N-acetyl)-6-sulfatase): mucopolysaccharidosis type 4A (OMIM:253000)
- GLB1 (galactosidase beta 1): mucopolysaccharidosis type 4B (OMIM:253010)
- KIDINS220 (kinase D interacting substrate 220): ventriculomegaly and arthrogryposis (OMIM:619501, 1/3)
- MEG3 (maternally expressed 3): Kagami-Ogata syndrome due to paternal uniparental disomy of chromosome 14 (ORPHA:96334, occasional)
- MYH3 (myosin heavy chain 3): Sheldon-Hall syndrome (ORPHA:1147, frequent)
- NALCN (sodium leak channel, non-selective): Sheldon-Hall syndrome (ORPHA:1147, frequent)
- PAX3 (paired box 3): Craniofacial-deafness-hand syndrome (ORPHA:1529, very frequent)
- POR (cytochrome p450 oxidoreductase): Congenital adrenal hyperplasia due to cytochrome P450 oxidoreductase deficiency (ORPHA:95699, occasional)
- RAC3 (Rac family small GTPase 3): neurodevelopmental disorder with structural brain anomalies and dysmorphic facies (OMIM:618577)
- RTL1 (retrotransposon Gag like 1): Kagami-Ogata syndrome due to paternal uniparental disomy of chromosome 14 (ORPHA:96334, occasional)
- SIK3 (SIK family kinase 3): spondyloepimetaphyseal dysplasia, Krakow type (OMIM:618162, 2/2)
- TNNI2 (troponin I2, fast skeletal type): Sheldon-Hall syndrome (ORPHA:1147, frequent); distal arthrogryposis type 2B1 (OMIM:601680)
- TNNT3 (troponin T3, fast skeletal type): Sheldon-Hall syndrome (ORPHA:1147, frequent); arthrogryposis, distal, type 2B2 (OMIM:618435)
- TPM2 (tropomyosin 2): Sheldon-Hall syndrome (ORPHA:1147, frequent)

Identifier: HP:0003049
Synonyms: Ulnar deviation of wrists
Parent terms: is a Abnormal wrist morphology
